Gene list: Multiple Sclerosis, Relapsing-Remitting
Species: Homo sapiens
Database: Enrichr library DisGeNET
Set type: genes associated with a disease
Resource: https://www.disgenet.org

Genes (77):
ERVW-1, LEP, TNF, IL2RA, CRYAB, ERVK-18, IL1B, CXCR3, IL4, MYC, IFNB1, APOE, MIR17, CX3CL1, RRN3, PLD1, MMP9, IL10, FASLG, AIM2, ITGA4, LEPR, HNRNPA1, BDNF, FAS,
NOS2, CASP1, NLRC4, SPP1, CD14, IL18, FST, IFNA1, MIR20A, ATM, MBP, CCL2, IL12RB2, FOXP3, DUOX2, MTR, MIR146A, GRK2, VEGFA, NLRP1, RGCC, PRDX5, IL6, NLRP3, IL1RN,
IL15, TRPV1, CCL5, HLA-DRB1, IL12B, POU5F1, IFNA13, PDXP, CDR3, RO60, TAP2, SOX2, ERVK-20, DUOX1, IFNG, PTHLH, RBM45, MIR142, KLF4, ERVK-32, PECAM1, ISG20, MBTPS1, CX3CR1, SIRT1,
ICAM1, PLP1
